Organism: Rattus norvegicus
Source: Gene Ontology annotations
Aspect: biological process
Evidence codes: ISO sequence orthology

Genes annotated directly (1):
- Grk2 (G protein-coupled receptor kinase 2): involved in, ISO

GO term: negative regulation of the force of heart contraction by chemical signal
Any process which decreases the force of heart muscle contraction mediated by chemical signaling, hormonal, autocrine or paracrine.
Identifier: GO:0003108
Parent terms: is a regulation of the force of heart contraction by chemical signal; is a negative regulation of heart contraction
